hindgut mesentery
Mus musculus, Alliance of Genome Resources curated wild-type expression

Identifier: EMAPA:16718
Parent terms: part of hindgut; part of gut mesentery
Child terms with annotated genes: hindgut dorsal mesentery (14)
Aspect: anatomical structure

Genes expressed here (9):
- Bmp4 (bone morphogenetic protein 4): (TS20, RNA in situ) PMID:7589793
- Ets1 (Ets proto-oncogene 1, transcription factor): (TS18, RNA in situ) PMID:8179996
- Foxd3 (forkhead box D3): (TS20, immunohistochemistry) PMID:16750430
- Igsf9 (immunoglobulin superfamily, member 9): (TS17, RNA in situ) PMID:11991715
- Kit (Kit proto-oncogene receptor tyrosine kinase): (TS17, immunohistochemistry) PMID:7537375
- Msx1 (msh homeobox 1): (TS20, RNA in situ) PMID:27435625; (TS17, RNA in situ) PMID:27435625
- Msx2 (msh homeobox 2): (TS20, RNA in situ) PMID:27435625; (TS17, RNA in situ) PMID:27435625
- Nkx3-2 (NK3 homeobox 2): (TS20, RNA in situ) PMID:9256352; (TS17, RNA in situ) PMID:9256352
- Pou5f1 (POU domain, class 5, transcription factor 1): (TS15, RNA in situ) PMID:27026076

Further genes annotated to more specific terms (12):
Prdm1, Ddx4, Pin1, Vcan, Hexim1, Hspg2, Sdc4, Sycp3, Fut4, Dppa3, Hsp90aa1, Hoxd1
